metal ion transport (GO:0030001)
Saccharomyces cerevisiae, YeastEnrichr library GO Biological Process 2018

Set type: genes annotated to a Gene Ontology biological process

Genes (10):
VNX1 MRX19 COX19 ENA2 YLH47 BSD2 MDM38 ENA5 RIM2 ENA1
